MYC (MYC proto-oncogene, bHLH transcription factor)
Homo sapiens, ChEA3 tissue library, breast

Content: genes co-expressed with the factor in samples of this tissue

Co-expressed genes (300):
TNS4, YBX3, DUSP7, MARVELD1, AVPI1, CH507-42P11.8, NDEL1, ANXA8, MYO1E, ETS2, TGM1, TUBB6, IL20RB, NOP16, FSTL3, RGS20, TRNP1, EIF5A, NOB1, TRIM29, IL18, BNC1, KRT5, SLC9B2, KRT87P,
TLCD3A, B3GNT5, COL4A6, SNAI2, DDIT4, CAB39, KLF10, CCDC51, RNASE7, SDCBP2, DSG2, ABLIM3, IFRD2, EMP1, CAV1, SOWAHC, GSTP1, PRKAG2, PITPNB, TFB2M, KLF5, F3, SERPINB8, UCK2, COPS8,
CLTB, ERVMER34-1, PPTC7, PDCD5, S100A3, DUSP1, TRIM35, CSTA, S100A2, METAP1, LTA4H, C1orf116, SGPP2, SERPINB5, SLC7A5, EIF3D, SHC1, SEPTIN10, IL1A, RABGGTA, KLHL29, KRT17, HMGB3P8, TMEM256-PLSCR3, C1QBP,
ADRB2, ITPKC, KLF13, HNRNPA1P33, TGFBR2, ADCY3, KRT81, S100A16, NKX2-5, IL36R, ANXA8L1, ZBED2, EPGN, TBC1D14, ANGPTL4, KRT6A, ANXA1, DUSP14, GPR87, TENT5B, EOGT, NTF4, RRAS2, PPP1R14C, IRF6,
MPZL1, SLC7A1, PVR, FSCN1, UQCRC1, TNFRSF10A, DDX21, GJB5, SGK1, HADHA, FKBP5, ADGRA3, TAF4B, TGFBI, DNAJC11, SLC27A6, TRMT6, PPRC1, EHBP1, PXN, IMPDH2, HADHB, NPM3, TMEM43, STEAP3,
AMOTL1, TIPARP, INPP1, S100A14, NOP14, TICAM1, DLK2, GNA15, SGMS2, MPZL2, ADH5, EFNB1, MT1E, NOLC1, EEF1B2, BBS7, TWNK, TSPO, RP5-862P8.2, DCUN1D5, MTHFD1L, PFDN2, KRT7, TNFAIP1, RNF145,
MAP2K1, FMNL2, AK4P1, LAD1, RAB38, S100A10, ADAM21, ALS2CL, DNER, IFFO2, THOC3, PGM1, GEMIN4, SRF, PFKP, EPHA2, RTTN, ARHGEF5, RP1-20N18.10, ROS1, MAP4, JAG2, RPS6KA4, SLC20A2, TNFRSF10B,
TGFA, SACK1G, GSDME, CLASP1, GLUD1, PROSER2, SLC18B1, ASAP2, AVEN, PES1, AJUBA, SOX15, PDLIM4, CTPS1, RAB7B, LDHB, PXDC1, YBX1, RIPK4, RPL22L1, ZC3H12C, CD109, MT2A, ABCF2, MFN2,
PINK1, RPL3, GADD45A, TTLL12, PKP2, GM2A, DSG3, FOSL2, MCL1, ANXA2, TP63, RPL5, SCARB1, THSD1, BMAL1, ANKRD2, SLC20A1, COX10, KDSR, TBC1D2, FASTKD1, NOL6, PEX5, BCL2L2, SLC16A1,
NDFIP2, NKX2-8, TRIP6, BLCAP, PERP, PNLIPRP3, ANXA3, GALNT18, HOXA1, CSNK1E, RPL17, PUM3, CRIM1, NFKB1, THBD, SLC3A2, EIF3F, ETF1, TNFRSF10D, P3H2, SULT1E1, TNFRSF12A, RHEBP2, DSE, HEATR1,
CCDC86, SLC35F2, SLC6A15, PTGES, TMEM177, LAMB3, NNMT, VDAC1, NOP2, PSME3, CUL1, MMP28, IPO7, AATF, ZYX, HIRA, PALM2AKAP2, AREG, WASF1, DYRK3, LTV1, GJB3, ALDH3A1, RAET1G, PPP5C,
RPL29, FAS, LRRC42, GART, CBR1, PPP4R1, PROCR, NMU, FH, RPS6KA1, ITPR3, SCEL, PWP2, POLR1B, PPA1, CNTNAP3P2, HSF2BP, MYO1B, PHLDB2, PABPC4, TXLNG, KLF6, SOX7, ARHGAP23, SPESP1
